Gene list: HP_PUNCTATE_KERATITIS
Species: Homo sapiens
Database: MSigDB 2026.2.Hs, Human Phenotype Ontology
Description: Punctate keratitis. A type of keratitis characterized by inflammation in pinpoint areas of the corneal epithelium. [https://orcid.org/0000-0002-0736-9199]
Exact source: HP:0011859

Members (6):
GJB6 NLRP1 PLEC GJB2 ATP2A2 EPCAM
